GO term: FHF complex
Species: Homo sapiens
Database: Gene Ontology annotations
Description: A protein complex that is composed of AKTIP/FTS, FAM160A2/p107FHIP, and one or more members of the Hook family of proteins, HOOK1, HOOK2, and HOOK3. The complex is thought to promote vesicle trafficking and/or fusion, and associates with the homotypic vesicular sorting complex (the HOPS complex).
Identifier: GO:0070695
Parent terms: is a protein-containing complex; part of cytoplasm
Aspect: cellular component
Evidence codes: IBA biological aspect of ancestor; IDA direct assay; IEA electronic annotation; NAS non-traceable author statement

Genes annotated directly (7):
- FHIP2A (FHF complex subunit HOOK interacting protein 2A): part of, NAS PMID:34882091
- AKTIP (AKT interacting protein): part of, IDA PMID:18799622; IDA PMID:32073997; NAS PMID:34882091
- HOOK3 (hook microtubule tethering protein 3): part of, IDA PMID:18799622; IDA PMID:32073997; NAS PMID:34882091
- FHIP1B (FHF complex subunit HOOK interacting protein 1B): part of, IDA PMID:18799622; IDA PMID:32073997; NAS PMID:34882091; IBA
- HOOK1 (hook microtubule tethering protein 1): part of, IDA PMID:18799622; IDA PMID:32073997; NAS PMID:34882091; IEA
- HOOK2 (hook microtubule tethering protein 2): part of, IDA PMID:18799622; IDA PMID:32073997; NAS PMID:34882091; IEA
- FHIP1A (FHF complex subunit HOOK interacting protein 1A): part of, NAS PMID:34882091
